Organism: Mus musculus
Source: Mouse Genome Informatics, Mammalian Phenotype annotations of single-gene genotypes

Genes whose perturbation gives this phenotype (4):
- Map6 (microtubule-associated protein 6): Map6<tm1Job>/Map6<tm1Job> PMID:23002183
- Hdc (histidine decarboxylase): Hdc<tm1Nagy>/Hdc<tm1Nagy> PMID:24411733; Hdc<tm1Nagy>/Hdc<+> PMID:24411733
- Dtnbp1 (dystrobrevin binding protein 1): Dtnbp1<sdy>/Dtnbp1<sdy> PMID:18984010
- Zswim6 (zinc finger SWIM-type containing 6): Zswim6<tm1.2Itl>/Zswim6<tm1.2Itl> PMID:28433741

Further genes annotated to more specific terms (6):
- Cdnf (cerebral dopamine neurotrophic factor)
- Gpr88 (G-protein coupled receptor 88)
- Scn4b (sodium channel, type IV, beta)
- Ntm (neurotrimin)
- Pianp (PILR alpha associated neural protein)
- Slc25a12 (solute carrier family 25 (mitochondrial carrier, Aralar), member 12)

Phenotype: abnormal behavioral response to amphetamine
anomaly in the behavioral response induced by amphetamine such as induced hyperactivity or stereotypic behavior
Identifier: MP:0013894
Synonyms: abnormal behavioural response to amphetamine
Parent terms: is a abnormal behavioral response to addictive substance
Child terms with annotated genes: enhanced behavioral response to amphetamine (4); impaired behavioral response to amphetamine (2)
